# autosomal dominant nonsyndromic deafness 2A

Organism: Homo sapiens
Source: Alliance of Genome Resources disease annotations
Evidence codes: IAGP association of genotype and phenotype; IEA electronic annotation

An autosomal dominant nonsyndromic deafness that is characterized by high frequency progressive hearing loss and has material basis in mutation in the KCNQ4 gene on chromosome 1p34.2.

Associated genes (2):
- GJB3 (gap junction protein beta 3): implicated via orthology, IEA based on Gjb3 (Mmu)
- KCNQ4 (potassium voltage-gated channel subfamily Q member 4): implicated, IAGP

Identifier: DOID:0110558
Synonyms: autosomal dominant deafness 2A; AUTOSOMAL DOMINANT NONSYNDROMIC HEARING LOSS 2A; DFNA2A; DFNA 2 nonsyndromic hearing loss; KCNQ4-related condition
Parent terms: is a autosomal dominant nonsyndromic deafness
